methionine adenosyltransferase activity
Candidozyma auris, Gene Ontology annotations

Catalysis of the reaction: ATP + L-methionine + H2O = phosphate + diphosphate + S-adenosyl-L-methionine.

Identifier: GO:0004478
Parent terms: is a transferase activity, transferring alkyl or aryl (other than methyl) groups
Aspect: molecular function
Evidence codes: IEA electronic annotation

Genes annotated directly (1):
- CJI97_001137: enables, IEA
